BBSome-mediated cargo-targeting to cilium
Homo sapiens, Harmonizome dataset Reactome Pathways 2014

Link: http://www.reactome.org/PathwayBrowser/#/R-HSA-5620922
Set type: pathway

Genes (23):
ARL6 BBIP1 BBS1 BBS10 BBS12 BBS2 BBS4 BBS5 BBS7 BBS9 CCT2 CCT3 CCT4 CCT5 CCT8 LZTFL1 MCHR1 MKKS RAB3IP SMO SSTR3 TCP1 TTC8
